Organism: Homo sapiens
Source: Enrichr library Rummagene signatures
Set type: gene sets mined from supplementary tables of open-access papers
Resource: https://rummagene.com/

Labelled down (331):
CREBRF, CEACAM6, REV3L, PODN, FRMPD4, IRAK3, PSG9, PSG7, MX1, ZMYND12, OGN, PAMR1, ADAMTS5, CRLF1, CAMK1D, PDGFD, RHOBTB3, S100A10, PCSK6, TBC1D8, GAS1, PLD1, CYP1B1, ACSS3, FBLN2,
MAB21L3, BAMBI, SHE, FOXF2, TSHZ1, CAPN3, SLIT3, PSG6, SNX9, PLPP3, SVEP1, GPC3, PSMA5, ROR1, SH2D4A, EMILIN2, PLCL1, RHOU, AKR1C1, TAFA2, ABCF2-H2BK1, SBSN, FOXP2, IFIT3, SLC35E2B,
KLHL4, ADAM33, SNED1, RBMS3, SLC16A5, CCDC51, ABCA8, CTSF, SIM1, PI16, MAN1C1, FZD1, SIX2, RIMS1, AASS, CEMIP, ARHGAP28, DAPK1, BRINP1, TNXA, DYNC2H1, TP53I11, ACSL5, ABCC9, MAP3K8,
AKR1C3, ID2, KLF4, LPAR1, PROS1, NFIA, PCSK5, DAB1, SERP2, ITSN1, MITF, MID1, ARHGAP6, ZFP36L2, FRAT1, ENOX1, LRP4, PNMA2, TMEM140, MEDAG, GAS7, YPEL2, ISLR, FBLN5, BCHE,
ADH1A, NFIL3, SWAP70, DEPTOR, SLC39A8, ADCY3, PSG3, MYO16, PENK, SGCG, MX2, VEGFD, ZFP36, CFB, SMAD6, SELENOP, ABCA6, PTCH1, TRIM2, GABRB3, TASOR2, GSDME, KLF3, CCNL1, PRRT1,
SLC38A4, ZNF704, VIT, PDE1C, RUNX1T1, DEPP1, ADH1C, PLIN2, SEMA3C, TNFAIP2, PSMG4, NPR1, MKNK2, FBLN1, SYNE2, ATF5, FLRT3, GABRE, FAM20A, ABHD17C, CELF2, PPP4R4, PIP4K2A, AKAP12, KCNA1,
GRTP1, AKR1C4, SERPING1, ENPP2, SOD3, JADE2, KCNJ12, NAMPT, EPB41L3, C1R, TMEM119, PSG8, PLCE1, F3, VAPA, USP44, KLF15, DCLK1, ANGPTL2, ROBO2, DMRT2, KITLG, KCNJ18, ID1, IGF1,
DMKN, RELN, ADD3, FZD4, PPL, IL1A, IL1R1, TXNL1, ADGRD1, ERFE, ADAMTS15, NFASC, PSG4, ITGA8, ATP8B4, MTURN, PRPS1, ST6GALNAC3, XPNPEP2, S1PR3, FAM110B, APBB1IP, EVC2, CYP11A1, PCDH18,
EMP1, IL6R, MBNL2, TGFBR3, PLCL2, ALDH1A1, HCN1, DCN, PDE1A, CEACAM5, CEACAM7, OAF, MME, SMAD9, N4BP2L1, JAK1, MBNL3, ADH1B, PSG1, IL13RA2, BMP4, OSR2, ZBTB44, TSPAN11, CABLES1,
PINLYP, IFIT2, CLU, ME3, TGIF1, ZNF521, AKR1C2, CD36, BOC, GREM2, USP53, PROSER2, PRUNE2, TTC39C, FAM117B, CDON, SLC40A1, OSR1, WEE1, ASPA, KLHL29, RTP4, EEF1A1, ARHGAP20, DGAT2,
EGFR, CFD, DHRS3, LSM8, LMO3, SLC35E2A, TNNT3, CEACAM1, ADM, HS2ST1, CEACAM21, PTGR3, TWIST2, PKDCC, MASP1, IL7, C1S, NLGN1, FRAS1, KCNS2, PRRX1, MAF, NR2F2, ATOH8, CNKSR2,
CHRDL1, THRB, NYNRIN, SPATA22, PRR15, STMN2, KCND2, MAP7D2, TMEM255A, LRRC8D, BMP2K, SMPDL3A, ACADL, CPZ, CYP4X1, PPOX, EEF1A1P5, GABRA5, NR3C1, TNXB, THSD4, ABAT, BDKRB2, ACKR3, LAMC1,
EYA2, PIK3R1, IGFBP6, THBD, APOL6, DPP4, RAI2, HMOX1, IL1R2, RDH10, SYNE3, TSHZ2, RTKN2, TRIM25, ANO4, VTN, IL15RA, INSYN1, NCALD, HTRA3, RALGPS2, ABCC3, VPS13D, C3, NAV2,
PTGIS, ABCA9, ARHGEF4, ABCF2, MAGI1, B4GALT1

Set: PMC7136968-EMMM-12-e11466-s004.xlsx-GeneSets-CAF Down - Breast CAF Vs Mammary Fb - GSE20086
Study: PMC7136968, GSE20086
